Organism: Caenorhabditis elegans
Source: Alliance of Genome Resources disease annotations
Evidence codes: IEA electronic annotation

Associated genes (1):
- lpin-1 (LNS2/PITP domain-containing protein): implicated via orthology, IEA based on LPIN2 (Hsa)

Disease: Majeed syndrome
An autoinflammatory disease characterized by characterized by chronic recurrent multifocal osteomyelitis (CRMO) and congenital dyserythropoietic anemia that has material basis in homozygous mutation in the LPIN2 gene on chromosome 18p11.
Identifier: DOID:0061224
Synonyms: chronic recurrent multifocal osteomyelitis 1, with congenital dyserythropoietic anemia, with or without neutrophilic dermatosis; Chronic recurrent multifocal osteomyelitis, congenital; Chronic Recurrent Multifocal Osteomyelitis, Congenital Dyserythropoietic Anemia, and Neutrophilic Dermatosis; chronic recurrent multifocal osteomyelitis-congenital dyserythropoietic anemia-neutrophilic dermatosis syndrome; Congenital dyserythropoietic anemia and chronic recurrent multifocal osteomyelitis; CRMO1
Parent terms: is a autosomal recessive disease; is a autoinflammatory disease; is a chronic recurrent multifocal osteomyelitis; is a congenital dyserythropoietic anemia
